UTP4
Homo sapiens, miEAA, miRTarBase mature

microRNAs (62):
hsa-miR-542-3p, hsa-let-7a-5p, hsa-miR-6729-3p, hsa-miR-504-3p, hsa-miR-197-3p, hsa-miR-5685, hsa-miR-5088-3p, hsa-miR-6499-3p, hsa-miR-6868-3p, hsa-miR-5693, hsa-miR-5006-3p, hsa-miR-16-5p, hsa-miR-3135b, hsa-miR-7703, hsa-miR-4423-5p, hsa-miR-5688, hsa-miR-4755-5p, hsa-miR-3652, hsa-miR-99a-5p, hsa-miR-216b-3p, hsa-miR-766-3p, hsa-miR-744-3p, hsa-miR-4687-5p, hsa-miR-6512-3p, hsa-miR-106b-3p,
hsa-miR-6826-3p, hsa-miR-4696, hsa-miR-495-3p, hsa-miR-100-5p, hsa-miR-3157-5p, hsa-miR-335-3p, hsa-miR-4290, hsa-miR-486-5p, hsa-miR-451b, hsa-miR-6501-3p, hsa-miR-6795-3p, hsa-miR-6734-3p, hsa-miR-5698, hsa-miR-1279, hsa-miR-6720-5p, hsa-miR-342-3p, hsa-miR-4430, hsa-miR-4267, hsa-miR-6501-5p, hsa-miR-4667-3p, hsa-miR-508-5p, hsa-miR-455-3p, hsa-miR-3667-3p, hsa-miR-4733-3p, hsa-miR-4299,
hsa-miR-4781-3p, hsa-miR-5007-3p, hsa-miR-1226-3p, hsa-miR-6887-3p, hsa-miR-4690-3p, hsa-miR-7-1-3p, hsa-miR-122-5p, hsa-miR-4793-3p, hsa-miR-6793-3p, hsa-miR-1182, hsa-miR-143-5p, hsa-miR-623
